Relations of Homo sapiens PPP1R1B in MSigDB transcription factor motif sets, through Pathway Commons

PPP1R1B has its expression controlled by ARNT; EGR2; FOXA1; KAT2B; LEF1; LHX3; MEIS1; MYC; PCBP1; POU3F2; RREB1; SPZ1; VSX1; ZEB1.